Drug targets in DrugBank (Homo sapiens), target genes, then the drug

KIF11: 3-[(5s)-1-Acetyl-3-(2-Chlorophenyl)-4,5-Dihydro-1h-Pyrazol-5-Yl]Phenol
KIF11: AZD-4877
KIF11: Filanesib
KIF11: Ispinesib
KIF11: Litronesib
KIF11: MK-0731
KIF11: Monastrol
KIF11: N,N-DIETHYL-2-[(2-THIENYLCARBONYL)AMINO]-4,5,6,7-TETRAHYDRO-1-BENZOTHIOPHENE-3-CARBOXAMIDE
KIF11: [(4R)-4-(3-HYDROXYPHENYL)-1,6-DIMETHYL-2-THIOXO-1,2,3,4-TETRAHYDROPYRIMIDIN-5-YL](PHENYL)METHANONE
KISS1: TAK-448
KISS1R: ANZ-100
KISS1R: Kisspeptin-10
KIT: Ancestim
KIT, PDGFRA: Avapritinib
KIT: Bezuclastinib
KIT, ABL1: Nilotinib
KIT, SRC, HCK: Phosphonotyrosine
KLF4: APTO-253
KLK1, PRSS1, PLG, CTRB1: Aprotinin
KLK3, AR: Cyproterone acetate
KLK3: Lutetium Lu-177 vipivotide tetraxetan
KLK3: Motexafin lutetium
KLK7: L-alanyl-N-[(1S,2R)-1-benzyl-2-hydroxypropyl]-L-alaninamide
KLKB1: Berotralstat
KLKB1: Ecallantide
KLKB1: Lanadelumab
KNG1, KLK2: Avoralstat
KRAS: Adagrasib
KRAS: Sotorasib
KRT12: Griseofulvin
KRT7, NQO2: Primaquine
KRT7, UBR4: Verpasep caltespen
KYAT1, BCAT2: Pyridoxamine-5'-Phosphate
KYNU, AGXT, AGXT2, ABAT, NFS1, SLC36A1, AARS1, AARS2, PHYKPL, GPT2, SLC1A4, GPT, SLC7A8: Alanine
KYNU: m-Hydroxyhippuric acid
L3MBTL1, B4GALT1, ARL3, GSTP1, IRGC, PRDX6, HSD11B1, QDPR, ASL, SFTPA1, ACHE, BCHE, PDF, CMA1: 2-(N-morpholino)ethanesulfonic acid
LAG3: Relatlimab
LANCL2: Omilancor
LAP3: (2S)-3-[(R)-[(1S)-1-amino-3-phenylpropyl](hydroxy)phosphoryl]-2-benzylpropanoic acid
LAP3: Leucine Phosphonic Acid
